# BLOOD MODULE 3 9 UNDETERMINED

Organism: Homo sapiens
Source: SignatureDB (Staudt laboratory)

Genes (243):
ABAT, ABCD3, ABCF2, ACAP2, SDHAF3, ACSL5, ADCY7, ADD3, AGA, AGL, AKAP7, AKAP9, ALDH9A1, ALG6, APIP, APPL1, ARFGEF1, ARHGEF6, ARL6IP5, ATF1, ATMIN, ATP10D, ATRX, AUH, AZI2, BCCIP, BICD2, BNIP3, BRCC3, BTN3A2, FAM216A, PCNX4, C2orf68, TASOR, TRAPPC11, C5orf22, C6orf62, CASP8AP2, CCDC91, CCT4, CCT6A, CDK8, CIAO1, CLCN3, CLNS1A, CLOCK, CNOT1, CNOT6, COG2, COG4, COG5, COMMD8, COX11, CCP110, CPOX, CREB1, CREBL2, CTBP2, CUL4A, CUL4B, DARS1, DCAF7, DCP2, DGCR2, DHX29, DMXL1, EBAG9, EFR3A, ELP3, ENOX2, EPS15, FBXL4, FBXW2, FCF1, FLI1, FMR1, FTO, G3BP1, GALNT11, GLOD4, GLT8D1, GRSF1, GTF2I, HADH, HDAC2, DNAAF5, HEATR3, HMGN4, HS2ST1, HTATSF1, IBTK, ELP1, IPO5, IPO7, KAT2B, WASHC5, BICRAL, EFCAB14, C2CD5, CEP104, KLC1, KLHDC10, KRIT1, LACTB2, LARP1, LARP4B, LRBA, LRPPRC, LRRC47, LRRC8D, LY75, MAN1A2, MEF2C, METTL2A, MFF, MOCS2, MON2, MRPL19, MRS2, MTDH, MTERF3, MTM1, MTMR2, N4BP2L1, NAA40, NBAS, NBR1, NCBP2, NCOR1, NDFIP1, NEK4, NEK7, NEK9, NFE2L3, NFYB, NFYC, NUP43, OSBPL8, OSBPL9, PAK2, PAPOLA, PDCD6, PDHA1, PDHX, PDS5A, PIK3C3, PKD2, POLR3C, POT1, PPIP5K2, PPP2CB, PPP3CB, PRKCI, PRKDC, PRPSAP2, PSME3, HACD2, PTPRC, PUM1, PUM2, PURA, RAB29, RABGAP1, RBM28, RBM6, RBM8A, REV3L, RGS14, RHOT1, RMND1, RMND5B, RPA1, RPAP3, SCAF11, SCFD1, SCP2, SEC22B, SEH1L, SENP6, SELENOF, SERBP1, SLC30A5, SMAD2, SMARCA2, SMARCAL1, SMC1A, SNRPD3, SNTB2, SNX1, SNX4, SOS1, SPG11, SRP72, SRSF1, SRSF8, SSBP2, SUPT16H, SYNCRIP, TAF2, TAF4, TCFL5, TDG, THYN1, TIA1, TLK1, TM2D1, TMED10, TMEM131, TMEM165, TMEM168, TOP2B, TRAPPC8, TRDMT1, RO60, TSNAX, TTC13, TTC31, SKIC3, TUBGCP3, UBAP2L, UBE2K, UBE3C, UBE4A, UBR5, USP33, USP48, VPS13A, VPS13C, VPS41, VPS45, VPS72, WDR11, SKIC8, WIPF1, WSB1, WWP1, YIPF4, ZC3H14, ZC3H4, ZDHHC13, ZKSCAN1, ZNF143, ZNF280D
